Organism: Homo sapiens
Source: Enrichr library Virus-Host PPI P-HIPSTer 2020
Set type: human proteins that interact, or are predicted to interact, with a virus or viral protein
Resource: http://phipster.org/

Genes (16):
VARS1, ELAVL1, SQSTM1, RAD23B, UBC, SUMO2, FN1, SUMO1, EZR, ESR1, UBD, ITGA4, VCAM1, ARHGEF4, MSN, EGFR

Gene set: Human papillomavirus type 153 E7 protein (gene: E7)
